Gene set: GOBP_NEGATIVE_REGULATION_OF_EXTRINSIC_APOPTOTIC_SIGNALING_PATHWAY
Species: Homo sapiens
Database: MSigDB 2026.2.Hs, GO biological process
Description: negative regulation of extrinsic apoptotic signaling pathway
Exact source: GO:2001237

Members (76):
- ACVR1 (activin A receptor type 1)
- AKT1 (AKT serine/threonine kinase 1)
- AR (androgen receptor)
- ARHGEF2 (Rho/Rac guanine nucleotide exchange factor 2)
- BCL2 (BCL2 apoptosis regulator)
- BCL2L1 (BCL2 like 1)
- BIRC6 (baculoviral IAP repeat containing 6)
- BMP4 (bone morphogenetic protein 4)
- BMP5 (bone morphogenetic protein 5)
- BRCA1 (BRCA1 DNA repair associated)
- CFLAR (CASP8 and FADD like apoptosis regulator)
- CSF2 (colony stimulating factor 2)
- DDX3X (DEAD-box helicase 3 X-linked)
- FAIM (Fas apoptotic inhibitory molecule)
- FAIM2 (Fas apoptotic inhibitory molecule 2)
- FGA (fibrinogen alpha chain)
- FGB (fibrinogen beta chain)
- FGG (fibrinogen gamma chain)
- FYN (FYN proto-oncogene, Src family tyrosine kinase)
- GATA1 (GATA binding protein 1)
- GDNF (glial cell derived neurotrophic factor)
- GPX1 (glutathione peroxidase 1)
- GRINA (glutamate ionotropic receptor NMDA type subunit associated protein 1)
- GSK3B (glycogen synthase kinase 3 beta)
- GSTP1 (glutathione S-transferase pi 1)
- HMOX1 (heme oxygenase 1)
- HSPA1A (heat shock protein family A (Hsp70) member 1A)
- HSPA1B (heat shock protein family A (Hsp70) member 1B)
- HTT (huntingtin)
- ICAM1 (intercellular adhesion molecule 1)
- IFI6 (interferon alpha inducible protein 6)
- IGF1 (insulin like growth factor 1)
- IL1A (interleukin 1 alpha)
- IL1B (interleukin 1 beta)
- ITGA6 (integrin subunit alpha 6)
- ITGAV (integrin subunit alpha V)
- KLF4 (KLF transcription factor 4)
- LGALS3 (galectin 3)
- MAP2K5 (mitogen-activated protein kinase kinase 5)
- MAPK7 (mitogen-activated protein kinase 7)
- MCL1 (MCL1 apoptosis regulator, BCL2 family member)
- MIR142 (microRNA 142)
- MIR199A1 (microRNA 199a-1)
- MIR221 (microRNA 221)
- MIR222 (microRNA 222)
- NOL3 (nucleolar protein 3)
- NOS3 (nitric oxide synthase 3)
- NRG1 (neuregulin 1)
- NRP1 (neuropilin 1)
- PARK7 (Parkinsonism associated deglycase)
- PEA15 (proliferation and apoptosis adaptor protein 15)
- PELI3 (pellino E3 ubiquitin protein ligase family member 3)
- PF4 (platelet factor 4)
- PHIP (PHIP subunit of CUL4-Ring ligase complex)
- PSME3 (proteasome activator subunit 3)
- RELA (RELA proto-oncogene, NF-kB subunit)
- RFFL (ring finger and FYVE like domain containing E3 ubiquitin protein ligase)
- RIPK1 (receptor interacting serine/threonine kinase 1)
- RNF34 (ring finger protein 34)
- SCG2 (secretogranin II)
- SCRT2 (scratch family transcriptional repressor 2)
- SERPINE1 (serpin family E member 1)
- SFRP2 (secreted frizzled related protein 2)
- SH3RF1 (SH3 domain containing ring finger 1)
- SIAH2 (siah E3 ubiquitin protein ligase 2)
- SNAI2 (snail family transcriptional repressor 2)
- SRC (SRC proto-oncogene, non-receptor tyrosine kinase)
- TCF7L2 (transcription factor 7 like 2)
- TERT (telomerase reverse transcriptase)
- TGFBR1 (transforming growth factor beta receptor 1)
- THBS1 (thrombospondin 1)
- TMBIM1 (transmembrane BAX inhibitor motif containing 1)
- TNF (tumor necrosis factor)
- TNFAIP3 (TNF alpha induced protein 3)
- UNC5B (unc-5 netrin receptor B)
- ZMYND11 (zinc finger MYND-type containing 11)
